androsterone dehydrogenase activity (GO:0047023)
Homo sapiens, miEAA, GO Annotations indirect mature

microRNAs (6):
- hsa-miR-155-5p
- hsa-miR-7-5p
- hsa-miR-98-5p
- hsa-miR-335-5p
- hsa-miR-193b-3p
- hsa-miR-124-3p
